N-cadherin signaling events
Mus musculus, NCI-Nature Pathway Interaction Database, Enrichment Map gene sets

Note: members projected from human orthologs

Genes (32):
Axin1, Camk2g, Cdh2, Cnr1, Ctnna1, Ctnnb1, Ctnnd1, Cttn, Dagla, Daglb, Dctn1, Fer, Fgfr1, Gap43, Gja1, Gria2, Gsn, Jup, Kif5b, Lrp5, Mapk8, Mapre1, Myl2, Pik3ca, Pik3r1,
Pip5k1c, Plcg1, Ptpn1, Ptpn11, Rac1, Rhoa, Rock1
